Organism: Homo sapiens
Source: DisGeNET, all sources
Class: Disease or Syndrome

Score 0.1 to 0.3 (8):
- ALAS2 (5'-aminolevulinate synthase 2)
- BCL2 (BCL2 apoptosis regulator)
- CALB1 (calbindin 1)
- ABCC2 (ATP binding cassette subfamily C member 2)
- F7 (coagulation factor VII)
- HMBS (hydroxymethylbilane synthase)
- HMGB1 (high mobility group box 1)
- ABCC3 (ATP binding cassette subfamily C member 3)

Disease: Hyperbilirubinemia, Hereditary
UMLS: C0020435
